Transcription factor: RXRA (retinoid X receptor alpha)
Species: Homo sapiens
Database: ChEA3, Enrichr query co-occurrence library
Content: the 300 genes that most often appear with the factor in gene lists submitted for enrichment analysis

Co-occurring genes (298):
NCOA3 BHLHE40 FOS PXDN SMAD3 JUN ITM2C CDKN1A EGR1 HHAT RARA CTDSP2 LRIG1 AHNAK NCOR2 ZMIZ1 MYC CEBPB DDR2 NOTCH1 FOXO3 HOOK2 DDIT4 PIK3R1 CCND1
TXNIP DUSP12 KLF4 ID3 TRAF3 ID2 TNS3 STAT1 CEBPA ZFP36L1 AURKB PLPPR3 SULF2 EPAS1 TIMP2 STAT3 VEGFA MAFB NR3C1 NDRG1 PRNP IRS2 BCL6 LMNA PKN1
SGK1 HSPB1 NFIX ZFP36L2 BTG2 NFKBIA GSN NFIC KLF6 RHOB PRKCSH JUP JUND CXXC5 TGFBI PTP4A3 FLNB PDPK1 ZFHX3 BCL2L1 FOSL2 ACTB GATD3 ETS2 TNS1
FOXO1 ACTN1 HIF1A RUNX1 KLF9 DPYSL2 IGF1R TCF7L2 JUNB C1D DNPEP ESR1 MYH9 ANXA2 NFKB1 CAPN2 VIM PRKCA CITED2 SREBF1 NFIA KLF13 ARID5B BTG1 GATA3
DUSP6 ABCA1 HOOK1 ETS1 FASN CD44 CEBPD FTH1 DHRS3 SLC2A1 MTSS1 SERPINB8 HMOX1 COL5A1 MTCH1 SMAD7 PPARG SDC4 CTSD NRP1 PLEC ID1 TGFBR3 PTPRF LITAF
GSE1 PLPP3 THBS1 S100A10 EGFR LGALS3 MKNK2 TRIB1 MRTFA ZFP36 MAF FKBP5 RORA IRF1 AHR TSC22D3 GRN MXD4 DLEC1 CELSR1 LDLR RAB31 GADD45B SRC TGFBR2
MGLL APP PLXNB2 ALDH2 CD9 ZBTB16 NIBAN2 SLC7A5 TGM2 NEK6 TINAGL1 CSTB UBC MT2A CYP1B1 RALGDS LGALS1 FADS1 COL18A1 TNFRSF1A HDAC4 CDK6 PFKFB3 IQSEC1 LPIN1
CTSB NR2F2 FGFR1 GLUL ATXN1 SQSTM1 LONP1 BCL3 NFIL3 IRS1 XBP1P1 IGFBP4 CREBBP FN1 ATP1B1 HSP90AA1 IER3 FANCA SORL1 FYN CD82 CA2 NFIB CCND2 PPARA
ATF3 EFNA2 NFE2L2 S100A6 VDR LRRFIP1 ITGB5 CXCR4 SP1 CCND3 ST3GAL1 ATP2B4 GADD45A CUX1 CAV1 BCL2 HSPA8 TLE1 NQO1 PREX1 DAB2IP GDF15 VAV2 FZR1 TOB1
ACSL1 LFNG PIGU NAV2 LASP1 DAPK1 TIMP3 EPHX1 JAG1 IFITM3 TPM1 PMEPA1 SCARB1 ACTG1 SDC1 LRP5 ASS1 STOM CAT RREB1 SOCS3 RGS2 SMARCA2 S100A11 FGFR2
MEF2D ANXA1 NEDD4L TFRC IRF2BPL CLU NRIP1 TGIF1 CHST15 SVIL FSCN1 SPARC MXI1 SIRPA IRF2BP2 SASH1 GNPDA1 TNFAIP2 APOE PDXK THRA MEF2C ABLIM1 GNAI2 NACC2
CHEK2 HIPK2 PRKCD ALDOA SOX4 RARG GNAS S100A4 TCF7L1 SOX9 LIMA1 IDH1 ERRFI1 SH3PXD2A ZMYND8 ATP1A1 CTNNB1 IGF2R PIEZO1 ULK1 ANK1 LPP TAGLN2
